Organism: Mus musculus
Source: Alliance of Genome Resources disease annotations
Evidence codes: IEA electronic annotation

Associated genes (1):
- Guf1 (GUF1 homolog, GTPase): implicated via orthology, IEA based on GUF1 (Hsa)

Disease: developmental and epileptic encephalopathy 40
A developmental and epileptic encephalopathy that has material basis in homozygous or compound heterozygous mutation in the GUF1 gene on chromosome 4p12.
Identifier: DOID:0080427
Synonyms: DEE40; early infantile epileptic encephalopathy 40; EIEE40; GUF1-RELATED CONDITION
Parent terms: is a early infantile epileptic encephalopathy; is a autosomal recessive disease; is a developmental and epileptic encephalopathy
